Organism: Homo sapiens
Source: Harmonizome dataset TISSUES Curated Tissue Protein Expression Evidence Scores
Set type: tissue
Association: protein-tissue associations by integrating evidence from manual literature curation
Measurement: association by literature curation

Genes (26):
ARHGAP22, B4GALT2, CRLF3, DCP2, EPOR, FOXC1, GRIK1, GRIK3, GRIK5, HNRNPDL, IL27RA, ITGA2B, ITGB3, NCAPG, NLRP1, P2RX5, PDCD5, PHTF1, SIGLEC14, SIGLEC6, SLC12A4, TFR2, TFRC, TLR1, ZFPM2,
ZNF232

Gene list: erythroleukemia cell
Cancer cell of the blood-forming tissues in which large numbers of immature, abnormal red blood cells are found in the blood and bone marrow. (BRENDA Tissue and Enzyme Source Ontology, BTO_0000426)
